GO term: cellular response to interleukin-11
Species: Macaca mulatta
Database: Gene Ontology annotations
Description: Any process that results in a change in state or activity of a cell (in terms of movement, secretion, enzyme production, gene expression, etc.) as a result of an interleukin-11 stimulus.
Identifier: GO:0071348
Synonyms: cellular response to IL-11
Parent terms: is a response to interleukin-11; is a cellular response to cytokine stimulus
Aspect: biological process
Evidence codes: IEA electronic annotation

Genes annotated directly (1):
- SBNO2 (strawberry notch homolog 2): involved in, IEA
